Organism: Homo sapiens
Source: Enrichr library Rummagene signatures
Set type: gene sets mined from supplementary tables of open-access papers
Resource: https://rummagene.com/

Labelled up (1248):
ABCA1, ABCB1, ABCC4, ABCE1, ABCG1, ABHD2, ABHD5, ABI1, ABL2, ACOD1, ACSL3, ACSL4, ACSL5, ACTB, ACTG1, ACTN1, ACTR2, ACTR3, ACVR1B, ADAM8, ADAMTS1, ADAMTS4, ADAMTS8, ADAMTS9, ADGRE1,
ADGRE2, ADGRE5, ADGRG1, ADGRL4, ADM, ADSL, ADSS2, AEN, AGO2, AHI1, AIM2, AJAP1, AK9, AKAP12, ALCAM, ALOX5AP, AMD1, AMOTL1, AMPD2, ANGPT2, ANGPTL4, ANKRD1, ANKRD12, ANKRD2, ANO6,
ANPEP, ANXA2, ANXA2P2, AOAH, APEX1, APOBEC3B, APOBEC3D, APOBEC3F, APOBEC3G, APOBEC3H, APOBR, APOLD1, AQP9, ARAP2, ARC, AREG, ARF4, ARF6, ARG2, ARHGAP26, ARHGAP30, ARHGAP5, ARHGAP9, ARHGDIA, ARID4B,
ARID5A, ARID5B, ARL13B, ARL5B, ARMC12, ARRB2, ARRDC3, ARSJ, ASAP1, ATF1, ATF3, ATF4, ATP10A, ATP11C, ATP13A3, ATP1A1, ATP1B3, ATP6V1A, ATP8B1, ATP8B4, ATXN7, ATXN7L2, AUTS2, AVPR1A, B3GNT5,
B4GALT5, BACH1, BAG3, BASP1, BATF, BATF3, BAZ1A, BCAR1, BCL10, BCL2A1, BCL2L1, BCL3, BCL6, BCR, BDKRB2, BEND3, BEST1, BHLHE40, BHLHE41, BICDL1, BIN2, BIRC2, BIRC3, BLOC1S6, BLTP3B,
BMAL1, BMPR1B, BMPR2, BORA, BRIX1, BTG1, BTG2, BYSL, BZW1, C1QTNF1, C2CD4B, C3AR1, C5AR1, C5AR2, CA2, CA6, CACNB1, CAMP, CAMSAP2, CAPG, CAPN15, CASP4, CASP5, CASP7, CAST,
CBARP, CBLB, CCDC50, CCDC71L, CCDC86, CCDC88A, CCDC88B, CCL11, CCL13, CCL18, CCL2, CCL22, CCL3, CCL3L1, CCL3L3, CCL8, CCN1, CCN2, CCNH, CCNL1, CCR1, CCRL2, CCT2, CD14, CD163,
CD164, CD177, CD300A, CD300LB, CD300LD, CD300LF, CD44, CD46, CD48, CD53, CD55, CD83, CDC37L1, CDC42EP4, CDC42SE1, CDCA2, CDK17, CDKN1A, CDR2, CDV3, CEBPB, CEBPD, CEBPG, CEBPZ, CEMIP,
CEMIP2, CEP170B, CEP85L, CFAP45, CFLAR, CFP, CGA, CGAS, CH25H, CHAC1, CHD1, CHIC2, CHKA, CHORDC1, CHRNA3, CHRNE, CHST11, CHST2, CHSY1, CISH, CIT, CLEC4A, CLEC4D, CLEC4E, CLEC5A,
CLIP1, CLK1, CMIP, CNKSR3, CNN1, COL27A1, COL4A1, COL8A2, COPS2, CORO1A, COTL1, CREB5, CREM, CRLF2, CRY1, CSF1, CSF2RB, CSF3, CSF3R, CSGALNACT2, CSRNP1, CSTA, CTPS1, CTSL, CTSV,
CTTNBP2NL, CWC22, CX3CL1, CXCL1, CXCL16, CXCL2, CXCL3, CXCL5, CXCL6, CXCR1, CXCR2, CXCR4, CYLD, CYP1A1, CYP27B1, CYRIA, CYTH1, CYTH4, CYTIP, DAPK1, DAPP1, DAW1, DBF4, DCAF13, DCAF4,
DCAF4L1, DCAF4L2, DCSTAMP, DCUN1D3, DDIT3, DDX10, DDX21, DDX3X, DDX52, DEDD2, DEK, DENND2C, DENND3, DENND4A, DEPP1, DGKD, DHX36, DHX37, DIPK1A, DIPK2A, DKC1, DKK1, DNAH17, DNAJB1, DNAJB4,
DNAJB5, DNAJC2, DNAJC21, DNAJC3, DNTTIP2, DOCK2, DOK3, DOT1L, DTX3L, DUSP1, DUSP10, DUSP14, DUSP2, DUSP6, DUSP9, DYSF, E2F8, EAF1, EAF2, EDN1, EDN2, EFHD2, EGFR, EGR1, EGR2,
EGR3, EGR4, EIF2AK3, EIF3J, EIF4A1, EIF4E, EIF5, EIF5B, ELF1, ELF4, ELL, ELL2, ELMO3, ELOVL5, EMB, EML4, EMP1, EMP3, ENAH, ENO1, ENTPD7, ENTREP1, EPHA2, EPOP, ERN1,
ERO1A, ERRFI1, ESCO1, ETF1, ETNPPL, ETS2, ETV3, EVA1C, EVI2B, EXT1, EZH2, F2RL1, F2RL3, F3, FADS3, FAM110C, FAM110D, FAS, FBP1, FCER1G, FCGR2A, FCRLA, FEM1B, FEM1C, FERMT3,
FGFRL1, FGL2, FGR, FILIP1L, FJX1, FKBP14, FKBP5, FLNC, FMNL1, FNDC4, FNIP2, FOS, FOSB, FOSL1, FOSL2, FPR1, FRMD4A, FRMD6, FRMD8, FRMD8P1, FST, FUT7, FYB1, G6PD, GABPB1,
GADD45A, GADD45B, GADD45G, GAL, GALNT3, GAN, GAP43, GAR1, GATAD2A, GBP1, GBP2, GBP3, GCA, GCH1, GDNF, GEM, GEMIN4, GFOD1, GFPT2, GK5, GLIPR1L2, GLIPR2, GLT1D1, GLUL, GMFG,
GMIP, GNA13, GNA15, GNL2, GNL3, GNPNAT1, GOLGA4, GORAB, GPATCH4, GPR132, GPR141, GPR183, GPR3, GPR35, GPR4, GPR65, GPR84, GPRC5A, GPSM3, GRWD1, GSG1, GSPT1, GTF2IRD1, GTPBP4, HAMP,
HAS1, HAS2, HAUS6, HBA1, HBA2, HBB, HBD, HBEGF, HCK, HCLS1, HEATR1, HES1, HES2, HIF1A, HIVEP2, HIVEP3, HK1, HK2, HK3, HM13, HMGA1, HMOX1, HMX3, HOPX, HSH2D,
HSP90AA1, HSP90AA4P, HSPA13, HSPA14, HSPA4L, HSPA5, HSPH1, ICAM1, IDO1, IER3, IER5L, IFFO2, IFI30, IFNGR1, IFRD1, IGSF6, IL10RA, IL11, IL13RA1, IL17RA, IL18, IL18R1, IL18RAP, IL1A, IL1B,
IL1R1, IL1R2, IL1RN, IL2RA, IL33R, IL3RA, IL4I1, IL4R, IL6, IL6R, IL6ST, IL7R, INHBA, INSIG1, IPMK, IPO4, IPO7, IRAK2, IRF1, IRF5, IRF8, ISG20, ITGA2, ITGA5, ITGAM,
ITGAV, ITGB2, ITGB3, ITPKC, JAK3, JDP2, JMJD1C, JUNB, KCNA3, KCNE4, KCNJ14, KCNJ15, KCNK13, KCNK3, KDM6B, KDM7A, KIF18A, KIF20B, KITLG, KLF10, KLF16, KLF6, KLF7, KLHDC8A, KLHDC8B,
KLHL2, KLHL29, KLHL40, KLHL41, KLHL6, KRT18, KYNU, LAMC2, LAT2, LCN2, LCORL, LCP1, LCP2, LDHA, LDLR, LDLRAD3, LHFPL2, LIF, LIG4, LILRA1, LILRA2, LILRA3, LILRA4, LILRA5, LILRA6,
LILRB1, LILRB2, LILRB5, LIMD2, LIMS1, LIPG, LITAF, LMCD1, LMNB1, LONRF3, LPAR2, LPIN2, LPXN, LRFN2, LRRC25, LRRC32, LRRC4, LRRC59, LRRC69, LRRC8A, LRRC8B, LRRC8C, LRRFIP1, LRRTM3, LTB4R,
LYAR, LYN, LYPD3, LYSMD3, LYZ, MAB21L3, MAFF, MAFG, MAFK, MAK16, MAL2, MALT1, MAMLD1, MAP2K3, MAP3K14, MAP3K8, MAPK6, MARCHF1, MARCO, MAST4, MCEMP1, MCL1, MCTP1, MDFI, MDM2,
MEDAG, MEFV, MEGF9, MET, METRNL, MFSD2A, MGAT2, MID1IP1, MIDN, MIS12, MLLT11, MMP1, MMP10, MMP19, MMP25, MMP8, MMP9, MNDA, MPHOSPH10, MPP3, MPZL3, MRTO4, MS4A4A, MS4A4E, MSN,
MSR1, MT1X, MT2A, MTFR2, MTHFD1L, MTHFD2, MXD1, MYCL, MYCLP1, MYD88, MYH9, MYO1E, MYO1F, MYO1G, MYSM1, NAA15, NAA50, NABP1, NAIP, NAV2, NCF1, NCF1B, NCF1C, NCF2, NCF4,
NCKAP1L, NCOA7, NDEL1, NDFIP2, NDRG1, NEDD9, NEFL, NEK1, NFAM1, NFE2, NFIL3, NFKB1, NFKBIA, NFKBIB, NFKBID, NFKBIE, NIBAN2, NIFK, NIP7, NKAPD1, NLRP12, NLRP3, NOC3L, NOCT, NOD2,
NOL10, NOL6, NOLC1, NOP2, NOP56, NOP58, NPL, NPPB, NR1D1, NRCAM, NRG1, NRIP1, NSRP1, NUAK2, NUCLEOLIN, NUDCD1, NUDT5, NUFIP1, NUP153, NUP50, NUS1, NXPE3, NXT1, ODAM, OLFM2,
OLFM4, OPRL1, ORAI2, OSBPL11, OSBPL3, OSM, OSMR, OSTM1, OTUD1, OTUD4, P2RX5, P2RY13, PABPC1, PABPC3, PADI4, PAG1, PAK1IP1, PAK3, PALM2AKAP2, PANX1, PAPPA, PAQR9, PARD6A, PARP14, PBDC1,
PCSK1N, PDE1B, PDE4B, PDLIM3, PDLIM4, PDPN, PELI1, PELO, PFKFB3, PFKFB4, PGD, PGF, PGLYRP1, PHACTR4, PHLDA1, PHLDA2, PI15, PIBF1, PICALM, PIGA, PIK3AP1, PIK3C2A, PIK3CG, PIK3R5, PILRB,
PISD, PITPNB, PITPNC1, PLA1A, PLAC8, PLAT, PLAU, PLAUR, PLCB2, PLEK, PLEKHG1, PLEKHO1, PLEKHO2, PLK2, PLK3, PLOD2, PLPP5, PLSCR1, PLXNC1, PM20D2, PNP, PNPLA8, POLR1C, POLR1F, POLR1G,
POU2F2, PPA1, PPAN, PPAN-P2RY11, PPAT, PPBP, PPIG, PPP1R15A, PPP1R18, PPP2R1B, PPP4R2, PPRC1, PRAM1, PRDM1, PRDM8, PRKCB, PROCR, PRP4K, PRPF38B, PRPF40A, PRSS23, PSMD12, PTAFR, PTBP3, PTGER2,
PTGER4, PTGS2, PTP4A1, PTPN1, PTPN12, PTPN2, PTPN6, PTPN7, PTPRC, PTPRE, PTPRJ, PTPRN, PTRH2, PTX3, PUM3, PUS7, PVR, PVRIG, PXDC1, PXN, PYCARD, PYGL, PYHIN1, QPCT, R3HDM4,
RAB22A, RAB27A, RAB31, RAB44, RAB7B, RAB8B, RAD51AP1, RAI14, RALB, RALGAPA2, RAPGEF4, RAPH1, RARA, RASA2, RASD1, RASGRP4, RASL11B, RASSF2, RASSF5, RBBP6, RBBP8, RBM3, RBM47, RBMS1, RCAN1,
RCL1, RDH10, REL, RELB, RELL1, RELT, RETN, REV3L, RFX3, RGS1, RGS16, RGS18, RGS19, RGS2, RGS4, RHOG, RHOH, RHOU, RIF1, RIGI, RIOK1, RIPK2, RIPOR2, RLF, RMDN2,
RMP64, RNASE10, RNASE2, RNASE3, RND1, RND3, RNF122, RNF149, RNF19B, RNF214, RNF223, RNF39, ROCK2, RORA, RP2, RPF2, RPS26, RPS26P11, RPS6KA3, RPS6KB1, RRAD, RRAS2, RRM2, RRP1, RRP12,
RRP15, RRP9, RRS1, RSRC2, RTN4, RUBCNL, RUFY3, RUNX1, RUSC2, RYBP, S100A4, S100A8, S100A9, SACK1G, SACK1H, SACS, SAMD8, SAMD9L, SAMSN1, SAP30, SARS1, SASH3, SAT1, SBNO2, SCG2,
SCIMP, SCN2A, SDAD1, SDC4, SEC23B, SEC24A, SEC62, SEL1L3, SELE, SELENOH, SELL, SELPLG, SEMA3F, SEMA4A, SEMA6D, SEMA7A, SERP1, SERPINA1, SERPINA3, SERPINB1, SERPINB10, SERPINB2, SERPINB8, SERPINE1, SERPINF2,
SERTAD1, SESN2, SFN, SFPQ, SGK1, SGMS2, SH2B2, SH2B3, SH2D5, SH3TC1, SHB, SHCBP1, SHISA2, SIGLEC10, SIGLEC11, SIGLEC14, SIGLEC16, SIGLEC5, SIK1, SKIL, SLA, SLAMF1, SLAMF7, SLC16A10, SLC16A3,
SLC16A6, SLC1A5, SLC20A1, SLC25A22, SLC25A25, SLC25A37, SLC27A2, SLC2A1, SLC2A14, SLC2A3, SLC2A5, SLC2A6, SLC30A7, SLC31A2, SLC35F2, SLC38A2, SLC38A6, SLC39A14, SLC39A8, SLC3A2, SLC43A2, SLC43A3, SLC46A2, SLC4A7, SLC6A17,
SLC7A1, SLC7A2, SLC7A5, SLC9A7, SLCO4A1, SLCO4C1, SLK, SMAD3, SMAP2, SMIM15, SMN1, SMN2, SMURF2, SNAI1, SNX20, SOAT1, SOCS1, SOCS3, SOD2, SORL1, SOWAHC, SP100, SPAG1, SPAG4, SPAG9,
SPATA2L, SPHK1, SPI1, SPRED1, SPRED3, SPRY4, SPSB1, SPTY2D1, SREBF1, SRFBP1, SRGAP1, SRGN, SRP72, SRPK2, SRPX2, SRSF2, SRSF7, SRXN1, ST3GAL6, STAC3, STAP1, STARD13, STAT3, STAT4, STC1,
STEAP1, STEAP1B, STEAP4, STING1, STK17B, STK40, STMN2, STRIP2, STX11, STXBP2, SYK, SYNCRIP, SYTL3, TAC1, TAF1D, TAF4B, TAGAP, TAGLN, TANC1, TAX1BP1, TBC1D15, TBL2, TDG, TDO2, TENT5A,
TEX10, TFPI, TFPI2, TFR2, TGFB2, TGS1, THAP2, THBD, THBS1, THBS2, THEMIS2, TIAM1, TICAM1, TIMP1, TIPARP, TLCD1, TLE3, TLNRD1, TLR1, TLR2, TLR4, TLR6, TM4SF1, TM9SF3, TMED5,
TMED6, TMEM140, TMEM156, TMEM165, TMEM184A, TMEM41B, TNC, TNF, TNFAIP2, TNFAIP3, TNFAIP6, TNFRSF10A, TNFRSF10B, TNFRSF10C, TNFRSF10D, TNFRSF1B, TNFRSF8, TNFSF13B, TNFSF14, TNFSF8, TNFSF9, TNIP2, TOP1, TP53BP2, TPBG,
TPM3, TPM4, TPX2, TRAF3, TRAF3IP2, TRAF4, TREM1, TREML1, TREML2, TRIB1, TRIB3, TRIM16, TRIM16L, TRIM55, TRPC6, TRPM2, TRPM6, TSC22D2, TSPYL2, TSR1, TTC39B, TTK, TUBA1A, TUBB6, TULP3,
TUT7, TXLNG, TXNRD1, TYW5, U2SURP, UAP1, UBASH3B, UBC, UBE2D3, UCHL3, UCK2, UGCG, UGDH, UHRF1, UPP1, URB1, URB2, USP12, USP15, USP16, USP32, USP36, USP53, USP6, UTP15,
UTP20, UTP25, UTP4, VASP, VAV1, VCAN, VDR, VEGFA, VGF, VMO1, VMP1, VPS37B, WAS, WASF1, WBP4, WDFY4, WDR43, WDR46, WFDC1, WNT9A, XBP1, XIRP1, XIRP2, XPO6, YARS1,
YES1, YOD1, YWHAG, ZBTB2, ZBTB21, ZC3H12A, ZC3H15, ZCCHC2, ZDHHC20, ZDHHC9, ZFP36, ZMYND19, ZNF267, ZNF292, ZNF469, ZNF583, ZNF593, ZNF655, ZNF800, ZNHIT6, ZSWIM4, ZSWIM6, ZYX

Set: PMC9464399-12872 2022 2841 MOESM3 ESM.xlsx-all Genes-1 D Vs Sham Up
Study: PMC9464399
